GO term: ferrous iron binding
Species: Dictyostelium discoideum
Database: Gene Ontology annotations
Description: Binding to a ferrous iron ion, Fe(II).
Identifier: GO:0008198
Parent terms: is a iron ion binding
Aspect: molecular function
Evidence codes: IBA biological aspect of ancestor; IEA electronic annotation; ISS sequence or structural similarity

Genes annotated directly (3):
- haao (3-hydroxyanthranilate 3,4-dioxygenase): enables, IEA
- fxn (hypothetical protein): enables, ISS; IBA
- DDB_G0279843 (hypothetical protein): enables, IEA

Genes annotated directly: enables, IBA (4):
- alkB (alkylated DNA repair protein)
- DDB_G0283003 (hypothetical protein)
- DDB_G0287555 (cysteine dioxygenase)
- phyA (prolyl 4-hydroxylase)
